GPSM3 (Homo sapiens): relations recorded in curated interaction databases

GPSM3 interacts with ACMSD (IntAct/BioGRID) [PMID 32296183]; ADD3 (BioGRID) [PMID 33961781]; ANKRD33 (IntAct/BioGRID) [PMID 32296183]; ASB15 (IntAct/BioGRID) [PMID 32296183]; ATE1 (BioGRID) [PMID 33961781]; ATG7 (BioGRID) [PMID 33961781]; BATF2 (IntAct/BioGRID) [PMID 32296183]; BIRC2 (BioGRID) [PMID 33961781]; BMF (IntAct/BioGRID) [PMID 32296183]; C9orf57 (IntAct/BioGRID) [PMID 32296183]; CDK5RAP1 (BioGRID) [PMID 33961781]; CDKN2C (BioGRID) [PMID 33961781]; CHRDL2 (IntAct/BioGRID) [PMID 32296183]; COA7 (IntAct/BioGRID) [PMID 32296183]; CTAG1A (IntAct/BioGRID) [PMID 32296183]; CTAG1B (IntAct/BioGRID) [PMID 32296183]; CTU1 (BioGRID) [PMID 33961781]; DHX40 (BioGRID) [PMID 33961781]; DR1 (IntAct) [PMID 32814053]; FAM114A2 (BioGRID) [PMID 33961781]; FAM86C1P (IntAct/BioGRID) [PMID 32296183]; FGFR3 (BIND/IntAct/HPRD) [PMID 14667819]; FLNA (IntAct) [PMID 32814053]; FXR1 (BioGRID) [PMID 33961781]; GATAD2B (IntAct/BioGRID) [PMID 32296183].
GPSM3 interacts with GNAI1 (IntAct/BioGRID/HPRD) [PMID 14656218, 25416956, 32296183, 33961781]; GNAI2 (IntAct/BioGRID) [PMID 25416956]; GNAI3 (IntAct/BioGRID) [PMID 21516116, 25416956, 32296183]; GNAT2 (BioGRID) [PMID 33961781]; GRN (IntAct) [PMID 32814053]; GTF3C3 (IntAct) [PMID 32814053]; HELT (IntAct/BioGRID) [PMID 32296183]; HIGD2B (IntAct) [PMID 32296183]; HNRNPLL (BioGRID) [PMID 33961781]; HRAS (BioGRID) [PMID 30655611]; HSF2BP (IntAct/BioGRID) [PMID 32296183]; HSPB1 (IntAct) [PMID 32814053]; IQCE (IntAct/BioGRID) [PMID 32296183]; IVD (IntAct/BioGRID) [PMID 32296183]; KCNJ5-AS1 (IntAct/BioGRID) [PMID 32296183]; KIF1B (IntAct) [PMID 32814053]; KRTAP11-1 (IntAct/BioGRID) [PMID 32296183]; KRTAP13-3 (IntAct/BioGRID) [PMID 32296183]; KRTAP19-4 (IntAct/BioGRID) [PMID 32296183]; MAPK7 (BioGRID) [PMID 21516116]; MARK1 (BioGRID) [PMID 33961781]; MARK2 (BioGRID) [PMID 33961781]; MARK3 (BioGRID) [PMID 33961781]; MAU2 (BioGRID) [PMID 33961781]; MAX (BIND) [PMID 12808131].
GPSM3 interacts with MBD3L1 (IntAct/BioGRID) [PMID 32296183]; MEOX2 (IntAct/BioGRID) [PMID 25416956]; MYC (BIND) [PMID 12808131]; NCOA1 (BioGRID) [PMID 33961781]; NDUFAF7 (BioGRID) [PMID 33961781]; NFS1 (BioGRID) [PMID 33961781]; NIPBL (BioGRID) [PMID 33961781]; NR0B2 (IntAct/BioGRID) [PMID 32296183]; P4HA3 (IntAct/BioGRID) [PMID 32296183]; PBX2 (BioGRID) [PMID 33961781]; PDF (BioGRID) [PMID 33961781]; PHF1 (BioGRID) [PMID 33961781]; PIAS4 (IntAct) [PMID 32814053]; PM20D2 (BioGRID) [PMID 33961781]; PRR5 (IntAct/BioGRID) [PMID 32296183]; PUSL1 (BioGRID) [PMID 33961781]; RHBDD1 (BioGRID) [PMID 26300397]; RIGI (BioGRID) [PMID 32513696]; RIPK4 (IntAct/BioGRID) [PMID 32296183]; RNF11 (IntAct) [PMID 32814053]; RSPO4 (IntAct/BioGRID) [PMID 32296183]; SEC22A (BioGRID) [PMID 32296183]; SOD1 (IntAct) [PMID 32814053]; SPAG8 (IntAct/BioGRID) [PMID 32296183]; SPMIP5 (IntAct/BioGRID) [PMID 32296183].
GPSM3 interacts with SPRY3 (IntAct/BioGRID) [PMID 32296183]; STXBP5L (IntAct/BioGRID) [PMID 32296183]; SVIL (BioGRID) [PMID 12202484]; TADA2A (IntAct/BioGRID) [PMID 25416956]; TAF1 (BIND) [PMID 12808131]; TARDBP (IntAct) [PMID 32814053]; TEX11 (IntAct/BioGRID) [PMID 32296183]; TRMU (BioGRID) [PMID 33961781]; UFSP1 (IntAct/BioGRID) [PMID 32296183]; USHBP1 (IntAct/BioGRID) [PMID 25416956]; UTP6 (BioGRID) [PMID 33961781]; VPS26A (BioGRID) [PMID 33961781]; VPS35 (BioGRID) [PMID 33961781]; WFS1 (IntAct) [PMID 32814053]; YWHAB (BioGRID) [PMID 33961781]; YWHAE (BioGRID) [PMID 33961781]; YWHAG (BioGRID) [PMID 33961781]; YWHAH (BioGRID) [PMID 33961781]; YWHAQ (BioGRID) [PMID 33961781]; YWHAZ (IntAct/BioGRID) [PMID 32296183, 33961781]; ZNF20 (IntAct/BioGRID) [PMID 32296183]; ZNF581 (IntAct/BioGRID) [PMID 32296183].